Gene list: decreased anxiety-related response
Species: Mus musculus (genes given as human orthologs)
Database: Harmonizome dataset MPO Gene-Phenotype Associations
Description: when compared to controls, subjects exhibit fewer responses thought to be indicative of anxiety in behavioral tests (Mammalian Phenotype Ontology, MP_0001364)
Link: http://www.informatics.jax.org/searches/Phat.cgi?id=MP:0001364
Set type: phenotype
Association: gene-phenotype associations from phenotyping studies of knockout mice
Measurement: association by various assays depending on phenotype

Genes (84):
- FMR1 (fragile X messenger ribonucleoprotein 1)
- PITX3 (paired like homeodomain 3)
- CHRNA7 (cholinergic receptor nicotinic alpha 7 subunit)
- FAM3D (FAM3 metabolism regulating signaling molecule D)
- KALRN (kalirin RhoGEF kinase)
- AVPR1A (arginine vasopressin receptor 1A)
- TRPC5 (transient receptor potential cation channel subfamily C member 5)
- KCNJ11 (potassium inwardly rectifying channel subfamily J member 11)
- TLR3 (toll like receptor 3)
- DRD2 (dopamine receptor D2)
- PRKCZ (protein kinase C zeta)
- ADCYAP1R1 (ADCYAP receptor type I)
- TNC (tenascin C)
- GABRD (gamma-aminobutyric acid type A receptor subunit delta)
- DISC1 (DISC1 scaffold protein)
- GRIN2B (glutamate ionotropic receptor NMDA type subunit 2B)
- S100A1 (S100 calcium binding protein A1)
- GTF2IRD1 (GTF2I repeat domain containing 1)
- CAMK2A (calcium/calmodulin dependent protein kinase II alpha)
- MYG1 (MYG1 exonuclease)
- MAPT (microtubule associated protein tau)
- PRKCG (protein kinase C gamma)
- CREM (cAMP responsive element modulator)
- NDST3 (N-deacetylase and N-sulfotransferase 3)
- B3GNT2 (UDP-GlcNAc:betaGal beta-1,3-N-acetylglucosaminyltransferase 2)
- ELFN1 (extracellular leucine rich repeat and fibronectin type III domain containing 1)
- PDYN (prodynorphin)
- GRIN2A (glutamate ionotropic receptor NMDA type subunit 2A)
- SEPTIN5 (septin 5)
- CACNA1B (calcium voltage-gated channel subunit alpha1 B)
- TACR1 (tachykinin receptor 1)
- SLC4A10 (solute carrier family 4 member 10)
- GRIA1 (glutamate ionotropic receptor AMPA type subunit 1)
- PCSK1N (proprotein convertase subtilisin/kexin type 1 inhibitor)
- OPHN1 (oligophrenin 1)
- HPRT1 (hypoxanthine phosphoribosyltransferase 1)
- DRD3 (dopamine receptor D3)
- IL1R1 (interleukin 1 receptor type 1)
- SHANK3 (SH3 and multiple ankyrin repeat domains 3)
- LPAR5 (lysophosphatidic acid receptor 5)
- TAC1 (tachykinin precursor 1)
- NPAS3 (neuronal PAS domain protein 3)
- HTR2A (5-hydroxytryptamine receptor 2A)
- CDKL5 (cyclin dependent kinase like 5)
- CCKBR (cholecystokinin B receptor)
- CNIH1 (cornichon family member 1)
- SYNGAP1 (synaptic Ras GTPase activating protein 1)
- RLN3 (relaxin 3)
- STX1A (syntaxin 1A)
- CAMK4 (calcium/calmodulin dependent protein kinase IV)
- DUSP1 (dual specificity phosphatase 1)
- GPR83 (G protein-coupled receptor 83)
- HTR1B (5-hydroxytryptamine receptor 1B)
- TDO2 (tryptophan 2,3-dioxygenase)
- AKAP5 (A-kinase anchoring protein 5)
- ADCYAP1 (adenylate cyclase activating polypeptide 1)
- MAPK8IP2 (mitogen-activated protein kinase 8 interacting protein 2)
- LSAMP (limbic system associated membrane protein)
- HRH3 (histamine receptor H3)
- PSAP (prosaposin)
- CLCN6 (Cl-/H+ antiporter 6)
- NPY2R (neuropeptide Y receptor Y2)
- GIT1 (GIT ArfGAP 1)
- TRPV1 (transient receptor potential cation channel subfamily V member 1)
- CSGALNACT1 (chondroitin sulfate N-acetylgalactosaminyltransferase 1)
- SYNPO (synaptopodin)
- MCHR1 (melanin concentrating hormone receptor 1)
- CRHR1 (corticotropin releasing hormone receptor 1)
- B3GALT2 (beta-1,3-galactosyltransferase 2)
- ATP1A3 (ATPase Na+/K+ transporting subunit alpha 3)
- TUBA1A (tubulin alpha 1a)
- PTPRA (protein tyrosine phosphatase receptor type A)
- ASPA (aspartoacylase)
- ADGRL3 (adhesion G protein-coupled receptor L3)
- WASF1 (WASP family member 1)
- MECP2 (methyl-CpG binding protein 2)
- CSK (C-terminal Src kinase)
- BACE1 (beta-secretase 1)
- ARX (aristaless related homeobox)
- PLAT (plasminogen activator, tissue type)
- ADCY8 (adenylate cyclase 8)
- MMP24 (matrix metallopeptidase 24)
- FOS (Fos proto-oncogene, AP-1 transcription factor subunit)
- CHL1 (cell adhesion molecule L1 like)
